microRNA set: GO0014049 positive regulation of glutamate secretion
Species: Homo sapiens
Database: miEAA, miRWalk GO mature

microRNAs (19):
- hsa-miR-10a-5p
- hsa-miR-124-3p
- hsa-miR-130b-3p
- hsa-miR-150-5p
- hsa-miR-155-5p
- hsa-miR-17-5p
- hsa-mir-186
- hsa-miR-186-5p
- hsa-miR-18a-5p
- hsa-miR-19a-3p
- hsa-miR-19b-3p
- hsa-miR-22-3p
- hsa-miR-30c-5p
- hsa-miR-32-5p
- hsa-miR-320a-3p
- hsa-miR-335-5p
- hsa-miR-421
- hsa-miR-425-5p
- hsa-miR-590-3p
